Organism: Homo sapiens
Source: miEAA, NPInter mature

microRNAs (1):
- hsa-miR-127-5p

microRNA set: NONHSAG041773
